Gene list: glutamine family amino acid catabolic process
Species: Homo sapiens
Database: Harmonizome dataset GO Biological Process Annotations
Description: The chemical reactions and pathways resulting in the breakdown of amino acids of the glutamine family, comprising arginine, glutamate, glutamine and proline. (Gene Ontology, GO_0009065)
Link: http://amigo.geneontology.org/amigo/term/GO:0009065
Set type: biological process
Association: gene-biological process associations from curated gene annotations
Measurement: association by literature curation

Genes (24):
ALDH4A1, ARG1, ASL, ASRGL1, CAD, CPS1, DAO, DDAH1, DDAH2, FAH, GAD1, GAD2, GLS, GLUD1, GLUD2, GLUL, GOT1, GOT2, NOS1, NOS2, NOS3, PPAT, PRODH, PRODH2
